Organism: Mus musculus
Source: Alliance of Genome Resources curated wild-type expression
Aspect: anatomical structure

Genes expressed here (20):
- Acta2 (actin alpha 2, smooth muscle, aorta): (TS19, immunohistochemistry) PMID:12629673; (TS19, immunohistochemistry) PMID:11066038; 6 more
- Bmp1 (bone morphogenetic protein 1): (TS20, RNA in situ) PMID:10331975
- Crabp1 (cellular retinoic acid binding protein I): (TS21, immunohistochemistry) PMID:21409183; (TS22, immunohistochemistry) PMID:21409183
- Crabp2 (cellular retinoic acid binding protein II): (TS21, immunohistochemistry) PMID:21409183; (TS22, immunohistochemistry) PMID:21409183
- Cxcr4 (C-X-C motif chemokine receptor 4): (TS22, RNA in situ) PMID:10479460; (TS17, RNA in situ) PMID:10479460
- Foxc1 (forkhead box C1): (TS17, RNA in situ) PMID:10479458
- Foxc2 (forkhead box C2): (TS17, RNA in situ) PMID:10479458
- Gal (galanin and GMAP prepropeptide): (TS21, immunohistochemistry) PMID:19263439
- Gsc (goosecoid homeobox): (TS20, RNA in situ) PMID:10330498
- Hyal2 (hyaluronoglucosaminidase 2): (TS20, immunohistochemistry) PMID:28196902
- Itga2 (integrin alpha 2): (TS20, immunohistochemistry) PMID:7521231
- Itga7 (integrin alpha 7): (TS21, RNA in situ) PMID:9019241
- Plxna2 (plexin A2): (TS19, RNA in situ) PMID:15951419
- Prrx1 (paired related homeobox 1): (TS20, RNA in situ) PMID:7577675
- Sema3c (sema domain, immunoglobulin domain (Ig), short basic domain, secreted, (semaphorin) 3C): (TS20, RNA in situ) PMID:11688556
- Tbx1 (T-box 1): (TS20, knock-in reporter) PMID:11971873
- Tcf21 (transcription factor 21): (TS20, RNA in situ) PMID:9545521
- Tll1 (tolloid-like): (TS20, RNA in situ) PMID:10331975; (TS19, RNA in situ) PMID:10331975
- Vegfa (vascular endothelial growth factor A): (TS22, knock-in reporter) PMID:10433823
- Wnt5b (WNT family member 5B): (TS19, RNA in situ) PMID:18364260

Further genes annotated to more specific terms (103):
- Adamts10 (ADAM metallopeptidase with thrombospondin type 1 motif 10)
- Adamts5 (ADAM metallopeptidase with thrombospondin type 1 motif 5)
- Adarb1 (adenosine deaminase, RNA-specific, B1)
- Aoc3 (amine oxidase, copper containing 3)
- Atoh8 (atonal bHLH transcription factor 8)
- Bmx (BMX non-receptor tyrosine kinase)
- Carmn (cardiac mesoderm enhancer-associated non-coding RNA)
- Ccbe1 (collagen and calcium binding EGF domains 1)
- Ccn1 (cellular communication network factor 1)
- Ccn2 (cellular communication network factor 2)
- Cdh5 (cadherin 5)
- Clca3a2 (chloride channel accessory 3A2)
- Col1a1 (collagen, type I, alpha 1)
- Col1a2 (collagen, type I, alpha 2)
- Col3a1 (collagen, type III, alpha 1)
- Crim1 (cysteine rich transmembrane BMP regulator 1)
- Cspg4 (chondroitin sulfate proteoglycan 4)
- Csrp2 (cysteine and glycine-rich protein 2)
- Cxcl12 (C-X-C motif chemokine ligand 12)
- Dach1 (dachshund family transcription factor 1)
- Dgcr8 (DGCR8, microprocessor complex subunit)
- Dhh (desert hedgehog)
- Dll1 (delta like canonical Notch ligand 1)
- Efnb2 (ephrin B2)
- Eln (elastin)
- Emcn (endomucin)
- Eng (endoglin)
- Ep300 (E1A binding protein p300)
- Ephb4 (Eph receptor B4)
- Erg (ETS transcription factor)
- Evc (EvC ciliary complex subunit 1)
- Evc2 (EvC ciliary complex subunit 2)
- F3 (coagulation factor III, tissue factor)
- Fbln5 (fibulin 5)
- Fbn1 (fibrillin 1)
- Fbn2 (fibrillin 2)
- Fgf14 (fibroblast growth factor 14)
- Flna (filamin, alpha)
- Foxf1 (forkhead box F1)
- Fzd2 (frizzled class receptor 2)
- Gata6 (GATA binding protein 6)
- Gja4 (gap junction protein, alpha 4)
- Gja5 (gap junction protein, alpha 5)
- Gjc1 (gap junction protein, gamma 1)
- Golim4 (golgi integral membrane protein 4)
- Gpc4 (glypican 4)
- Grik2 (glutamate receptor, ionotropic, kainate 2 (beta 2))
- Hey1 (hairy/enhancer-of-split related with YRPW motif 1)
- Hey2 (hairy/enhancer-of-split related with YRPW motif 2)
- Heyl (hairy/enhancer-of-split related with YRPW motif-like)
- Igfbp5 (insulin-like growth factor binding protein 5)
- Insr (insulin receptor)
- Itgb1 (integrin beta 1 (fibronectin receptor beta))
- Itpk1 (inositol 1,3,4-triphosphate 5/6 kinase)
- Jag1 (jagged 1)
- Kcne1 (potassium voltage-gated channel, Isk-related subfamily, member 1)
- Kcnma1 (potassium large conductance calcium-activated channel, subfamily M, alpha member 1)
- Kcnmb1 (potassium large conductance calcium-activated channel, subfamily M, beta member 1)
- Kcnmb2 (potassium large conductance calcium-activated channel, subfamily M, beta member 2)
- Kdr (kinase insert domain protein receptor)
- Ldb3 (LIM domain binding 3)
- Lox (lysyl oxidase)
- Lrp2 (low density lipoprotein receptor-related protein 2)
- Ly6e (lymphocyte antigen 6 family member E)
- Maob (monoamine oxidase B)
- Memo1 (mediator of cell motility 1)
- Mtus2 (microtubule associated tumor suppressor candidate 2)
- Myh11 (myosin, heavy polypeptide 11, smooth muscle)
- Nat1 (N-acetyl transferase 1)
- Nat2 (N-acetyltransferase 2 (arylamine N-acetyltransferase))
- Notch1 (notch 1)
- Nr2f2 (nuclear receptor subfamily 2, group F, member 2)
- Pdgfb (platelet derived growth factor subunit B)
- Pdlim7 (PDZ and LIM domain 7)
- Pecam1 (platelet/endothelial cell adhesion molecule 1)
- Pitpnb (phosphatidylinositol transfer protein, beta)
- Pkd1 (polycystin 1, transient receptor potential channel interacting)
- Pkd2 (polycystin 2, transient receptor potential cation channel)
- Plekhg5 (pleckstrin homology and RhoGEF domain containing G5)
- Popdc1 (popeye domain cAMP effector 1)
- Postn (periostin, osteoblast specific factor)
- Prdm6 (PR domain containing 6)
- Ptger4 (prostaglandin E receptor 4 (subtype EP4))
- Robo4 (roundabout guidance receptor 4)
- S1pr1 (sphingosine-1-phosphate receptor 1)
- Scube2 (signal peptide, CUB domain, EGF-like 2)
- Setd4 (SET domain containing 4)
- Slc6a4 (solute carrier family 6 (neurotransmitter transporter, serotonin), member 4)
- Slit2 (slit guidance ligand 2)
- Sost (sclerostin)
- Synpo2l (synaptopodin 2-like)
- Tacc1 (transforming, acidic coiled-coil containing protein 1)
- Tagln (transgelin)
- Tagln2 (transgelin 2)
- Tango2 (transport and golgi organization 2)
- Tbx20 (T-box 20)
- Tfap2b (transcription factor AP-2 beta)
- Tgfb2 (transforming growth factor, beta 2)
- Tgfb3 (transforming growth factor, beta 3)
- Tgfbi (transforming growth factor, beta induced)
- Tmem100 (transmembrane protein 100)
- Vasn (vasorin)
- Wt1 (WT1 transcription factor)

Structure: aortico-pulmonary spiral septum
Identifier: EMAPA:16827
Parent terms: part of outflow tract
Child terms with annotated genes: ascending aorta (86); pulmonary trunk (39)
